negative regulation of plasma lipoprotein oxidation
Gallus gallus, Gene Ontology annotations

Any process that stops, prevents, or reduces the frequency, rate or extent of lipoprotein particle oxidation, occurring in the blood plasma.

Identifier: GO:0034445
Parent terms: is a regulation of plasma lipoprotein oxidation; is a negative regulation of cellular component organization; is a negative regulation of multicellular organismal process
Regulates: negatively regulates plasma lipoprotein particle oxidation
Aspect: biological process
Evidence codes: IEA electronic annotation

Genes annotated directly (1):
- APOA4 (apolipoprotein A4): involved in, IEA
